# cortical endoplasmic reticulum (GO:0032541)

Organism: Saccharomyces cerevisiae
Source: YeastEnrichr library GO Cellular Component 2018
Set type: genes annotated to a Gene Ontology cellular component

Genes (23):
ARV1, ATG40, DPL1, ICE2, IST2, LAM1, LAM4, LCB4, OSH2, OSH3, OSH6, OSH7, RTN1, RTN2, SEI1, SEY1, SFH5, SIP3, TCB1, TCB2, TCB3, YPC1, YSP2
